# Mofegiline

Organism: Homo sapiens
Source: DSigDB
Evidence: ChEMBL activity

Targets (1):
- MAOB (monoamine oxidase B)
